Schimke immuno-osseous dysplasia
Rattus norvegicus, Rat Genome Database disease ontology annotations

A spondyloepiphyseal dysplasia characterized by short stature with hyperpigmented macules, unusual facies, proteinuria with progressive renal failure, lymphopenia with recurrent infections, and cerebral ischaemia. It has material basis in mutations in the SMARCAL1 gene.

Identifier: DOID:0060490
Synonyms: immunoosseous dysplasia Schimke type; Schimke immunoosseous dysplasia; Schimke syndrome; SIOD; SMARCAL1-RELATED DISORDER; spondyloepiphyseal dysplasia - nephrotic syndrome
Parent terms: is a autosomal recessive disease; is a spondyloepimetaphyseal dysplasia; is a nephrotic syndrome; is a arteriosclerosis; is a primary immunodeficiency disease; is a pulmonary embolism
Evidence codes: ISO sequence orthology; ISS sequence or structural similarity

Genes annotated directly (1):
- Smarcal1 (SNF2 related chromatin remodeling annealing helicase 1): ISO from OMIM; ISO from ClinVar PMID:11799392; ISO PMID:11799392; 2 more
